# regulation of macroautophagy

Organism: Caenorhabditis elegans
Source: Gene Ontology annotations
Aspect: biological process
Evidence codes: IEA electronic annotation

Any process that modulates the frequency, rate or extent of macroautophagy.

Genes annotated directly: involved in, IEA (4):
gba-1, gba-2, gba-3, gba-4

Further genes annotated to more specific terms (19):
epg-3, hlh-30, sesn-1, mtm-3, let-363, lgg-1, epg-4, atg-7, gop-1, lgg-2, epg-2, lipl-4, epg-7, smg-1, rbg-1, rsks-1, hsf-1, pha-4, epg-5

Identifier: GO:0016241
Synonyms: regulation of starvation-induced autophagy
Parent terms: is a regulation of autophagy
Regulates: regulates macroautophagy
Child terms with annotated genes: positive regulation of macroautophagy (12); negative regulation of macroautophagy (6); regulation of autophagosome maturation (3); regulation of xenophagy (1)
